ATHB-7 (homeobox 7) (part 2 of 3)
Arabidopsis thaliana, UniBind robust binding sites

Method: ChIP-seq peaks with a well-placed motif match, within 1000 bases of a transcription start site

Genes with a site, most supported first, continued:
AT5G45475, AT5G45480, AT5G45490, AT5G45580, CIPK19, AT5G45840, NUDT11, PTR3, AT5G46085, AT5G46090, AT5G46325, FLS2, AT5G46890, AT5G46900, AT5G46910, CBL9, LIL3:2, BI1, AT5G47180, AT5G47190, RAB1A, ERF2, AT5G06965, AT5G06985, AT5G06995,
AT5G07005, TIP2;3, AT5G47455, AT5G47620, mtACP3, AT5G47740, AT5G47940, AT5G48280, AT5G48290, AT5G48320, RUG2, AT5G07095, AT5G07105, AT5G48412, AT5G48465, AT5G48470, AT5G48540, HINT3, AT5G48790, GH9A1, CLC-C, QS, EXO70F1, UBC33, AT5G50760,
AT5G50860, CLPC1, FUM2, AT5G51260, MOL1, AT5G51410, AT5G51670, AT5G51780, AT5G07855, BAG1, RUP1, AT5G52280, AT5G52430, HCF106, AT5G52815, AT5G52820, AT5G52880, AT5G52980, AT5G52990, AT5G07955, RCAR3, YSL3, AT5G53830, AT5G53880, AT5G53910,
AT5G53920, AT5G53940, AT5G08095, HB52, AT5G54020, U5.11, MAMI, CcdA, AT5G54300, AT5G08205, PBP1, AT5G54850, AT5G54855, AT5G55180, NHX3, SVL1, AT5G55530, BAM4, AT5G55860, AT5G55960, OXS3, NDL1, AT5G08645, GNC, AT5G08685,
AT5G56975, AT5G57040, AT5G57070, AT5G57123, AT5G57270, RID2, AIL5, AT5G57580, AT5G57610, AT5G57710, AT5G57960, AT5G57970, AT5G08815, AT5G58090, AT5G58100, ROS3, PHOT2, AT5G08830, NET4A, WNK4, AT5G58510, AT5G58520, AT5G08845, ATL63, AT5G58784,
AT5G58787, AT5G58950, AT5G59020, AT5G59080, AT5G59140, RABA2D, AT5G59350, AT5G59490, AT5G59500, AT5G59540, UGT76E2, AT5G59610, VIP2, AT5G59732, AT5G08945, AT5G59930, AT5G59960, AT5G60270, ALP, AT5G08965, OBP4, COB, GUS1, AT5G61290, AT5G61412,
AT5G09000, AT5G09005, AT5G61445, ERF104, APC1, AT5G61820, AT5G61830, SLK2, BAG2, AT5G09060, ALDH12A1, UBC3, AT5G62550, TUB2, AT5G62710, AT5G62760, AT5G62770, AT5G09090, HCA2, AT5G63370, AT5G63410, GSA1, FLS5, AT5G63620, SNRK2.5,
PDF2.5, ARI15, DGK2, RGLG3, SAL1, AT5G64320, SAC51, AT5G64395, AT5G64400, AT5G64430, FAAH, AT5G64650, DPE1, CPR5, ATH13, AT5G65100, AT5G65240, AT5G65340, AT5G09435, AT5G65685, BAM1, AT5G09505, PSK5, CHY1, AT5G65950,
AT5G65990, ATGRIP, STR16, MIR170, STR18, ARO2, CPK28, AT5G66220, AT5G66230, AT5G09605, AT5G09615, DIM1B, AT5G09675, AT5G66670, AT5G66675, HB53, AT5G66720, AT5G66790, ASL1, AT5G09785, SNRK2.3, AT5G66950, AT5G66985, EPS1, AT5G67170,
AT5G09845, AT5G67220, IRX14-L, CYCD3;2, CKA1, AT5G67385, AT5G67410, BT4, AT5G67488, PUB49, AT5G67550, ARLA1D, NAC001, PPa1, AT1G03997, LHY, UMAMIT28, AT1G01080, FKGP, AT1G04017, AT1G04023, AT1G01240, TBL25, AT1G01440, AT1G01448,
AT1G01490, AN, PIP1C, SPPL4, PUB54, PRD3, AT1G01710, ATAF1, AT1G04043, KEA1, AT1G01840, AT1G01880, AT1G01890, SBTI1.1, AT1G01990, GAE2, AT1G02030, RA-5, AT1G04087, AT1G02180, AT1G02190, AT1G04093, AT1G02380, GPAT2, AT1G02420,
ABCB12, AT1G02610, AT1G02650, GATL5, CSLD5, AT1G02770, AT1G02810, NLA, AT1G02890, LPA1, AT1G03220, AT1G03370, BSU1, LIN2, NAC006, AT1G03610, THM1, AT1G03687, AT1G03743, AT1G03746, SWI2, AT1G04213, ABCI18, AT1G04040, SUVR1,
IAA10, SDD1, XIB, KCS2, AXR3, AT1G04253, AT1G04490, AT1G04770, AT1G04780, AT1G04800, AT1G04810, PRMT10, AT1G05120, AT1G04337, AXR1, emb2394, AT1G05240, ZIP5, AT1G05320, AT1G05340, AT1G05370, AT1G05380, AT1G05410, chr31, NTMC2T2.1,
AT1G05520, AT1G04403, AT1G05670, UGT74E2, AT1G04407, AT1G05710, ARI5, ORA59, MYB13, CLE3, GTE4, AT1G04453, ARA-2, AT1G06420, AT1G06440, AT1G06450, GPAT1, PMD2, MUG3, DRIP1, GAUT6, AT1G04507, AT1G04513, PLA-I{gamma}1, CRTISO,
AT1G06830, AT1G04517, AT1G04523, AT1G06860, Plsp2A, OFP4, AT1G06923, AT1G06990, AT1G07040, LSH6, AT1G07100, MAPKKK13, NDA1, AT1G07210, AT1G07520, AT1G07550, AT1G07560, AT1G04623, AT1G07728, AT1G07820, AT1G07830, LBD1, AT1G07901, AT1G07902, NF-YC10,
AT1G07985, VPS41, TGA9, AT1G04653, SSL3, SDH6, FATB, SIG2, CJD1, PPCK1, PRA1.E, CSD1, AT1G04677, AT1G04683, BIP3, RBOHB, AT1G09130, AT1G09170, AT1G09176, CRT1b, AT1G09310, AT1G09470, AT1G09480, AT1G09490, AT1G09500,
AT1G09520, AT1G04703, GLP5, PHYA, AT1G09575, AT1G09580, AT1G04717, AT1G09660, AT1G09750, U2A', CDC5, U2.11, AT1G09800, PUP16, AT1G09870, HEMA2, SUT4, LRR XI-23, MPK1, AT1G04783, AT1G10280, AT1G10350, AT1G10390, AT1G10395, AT1G10410,
AT1G04803, AT1G10530, ACLA-1, AT1G04817, AT1G10747, SEX1, AGD4, AT1G10900, LOV1, AT1G10990, MLO4, AT1G11010, AT1G11020, AT1G11040, AT1G11050, AT1G11160, AT1G11175, AT1G11185, AT1G11220, AT1G11330, AT1G11390, PYM, AT1G04847, AT1G11410, AT1G11592,
AT1G11593, AT1G11670, AT1G04913, AT1G11880, SEC22, SNOR111, AT1G12015, ELP, NRT1.1, AT1G12390, AT1G12411, AT1G12530, EXPA7, RPF1, PP2-A12, RBL6, AT1G12805, AT1G12810, AT1G12960, PIRL3, AT1G12990, ORP1D, AOC4, ST4C, AT1G13510,
LAG13, PSK1, AT1G13640, AT1G05023, AT1G05027, AT1G13720, AT1G13730, AT1G13825, PAP2, AT1G13910, AT1G13930, VIK, AT1G14010, AT1G14020, AT1G14060, AT1G14185, AT1G14340, APK2A, UBC1, AT1G14430, AT1G05093, AT1G14460, AT1G14470, AT1G14580, AT1G05103,
AT1G14640, AT1G05113, NHX8, AT1G14670, HB32, AT1G14730, SDS, AT1G14755, AT1G14770, AT1G14780, RDR1, AT1G05127, PCR2, PCR1, AT1G05133, QSOX1, AT1G15030, AT1G15230, AT1G15240, MBD10, GLYI4, AT1G15420, AT1G15430, GA3OX1, AT1G15640,
AT1G15650, CENP-C, NRB4, AT1G05207, LHCB6, AT1G15825, AT1G15830, RAD23A, AT1G16310, MC8, AT1G16430, VHP2;2, AT1G16790, RABA1b, AT1G16930, SRG1, AT1G05283, SPS2, CYP72C1, AT1G17080, AT1G17255, UBC34, AT1G17285, AT1G17310, AT1G17345,
LOX3, AT1G17620, AT1G05323, PEPR2, BTF3, AT1G17930, AT1G17970, AT1G05373, AT1G18070, ATARCA, AT1G18340, PSP, AT1G18740, NRP2, AT1G18820, AT1G18830, AT1G05447, WRKY61, ICS2, AT1G18940, AT1G18980, AT1G19060, AT1G19070, TTN10, AT1G19200,
AT1G19210, ARF19, AT1G19240, AT1G19330, AT1G19340, RRA3, AT1G19397, AT1G19450, AT1G19485, AT1G19490, AT1G05507, BEL10, AVA-P2, APS2, AT1G19930, AT1G20225, AT1G20230, WOX14, AT1G20823, AT1G05607, TMT1, IGMT2, LSM3A, AT1G21200, SKP2A,
SCL1, AT1G21470, AT1G21520, AT1G21630, AT1G05683, SWI3C, OGG1, PDIL1-1, AT1G05727, AT1G22180, AT1G05737, PAPP2C, AT1G22410, AT1G22440, COX6B, AT1G22460, PATL2, ATSAC1, AT1G22630, A/N-InvD, AT1G22660, AT1G05773, AT1G05777, TH1, LPR1,
AT1G23030, AT1G23050, AT1G23220, AOR, AT1G23750, ALDH2B7, AT1G23960, AT1G23970, SEP3, LHT2, AT1G24475, AT1G24650, AT1G25275, OVA9, AT1G25360, AT1G05963, AT1G25510, AT1G25520, AT1G25570, SOG1, AT1G05973, AT1G26090, UPS5, AT1G26558, AT1G26620,
AT1G27090, LCR, SPL10, GUT2, APT1, IRX9-L, CYCT1;3, AT1G27690, AT1G27930, AT1G06123, AT1G28100, AT1G28120, AT1G28135, FIP1, PUP1, AT1G28240, AT1G06153, AT1G28390, HSL1, NAC010, SRD2, AT1G28610, AT1G06173, AT1G06177, AT1G28815,
AT1G29020, CIPK18, AT1G29310, AT1G29600, AT1G29640, AT1G29670, AT1G29760, CARB, AT1G06297, AT1G06303, MNS3, nMAT1, CIPK23, AT1G30280, AT1G30320, PHV, AT1G30580, AT1G30630, AT1G30640, AT1G30660, AT1G30710, AT1G30730, AT1G30820, AT1G06373, VSR6,
AT1G06403, GlcNAc1pUT1, KUP10, AK-HSDH I, AT1G31240, AT1G31243, AT1G31255, AT1G31258, AT1G31440, FRL2, PUT2, AT1G06453, AT1G31835, BRX, AT1G31940, AT1G06483, AT1G32190, NHL8, AT1G06573, AT1G06607, AT1G32730, AT1G32928, AT1G33250, AT1G33610, AT1G33780,
GXMT1, MES14, AT1G34040, PAB1, AT1G34150, AT1G34200, AT1G34340, AT1G06753, STOP1, AT1G34380, AT1G34418, AT1G34630, GRF11, AT1G34770, APRL4, AT1G34844, AT1G35150, GF14 PHI, MLP165, AT1G06913, AT1G35617, ANNAT1, PUM10, AT1G36730, AT1G42440,
AT1G42470, BZIP60, RAP2.6, VIP1, EMB1075, AT1G07233, RAB18, GA20OX5, AT1G44125, ALDH3H1, AT1G44790, AT1G44895, AT1G45248, AT1G45688, SBP1, AT1G07323, WPP2, CYCA3;4, AT1G47278, AT1G07393, AT1G47578, GA2OX4, AT1G48040, KU80, AT1G48490,
AT1G48670, AT1G48690, AT1G48698, AT1G48750, AT1G48870, AT1G07513, AT1G48960, AT1G49020, AT1G49225, USPL1, AT1G49330, ATPI4K ALPHA, AT1G07547, AT1G49360, RTV1, AT1G49560, AT1G49590, AT1G07573, CXE5, NQR, AT1G49680, FUT12, AT1G07583, AT1G07587, ABF1,
AT1G07593, AT1G50100, NTMC2T5.1, AT1G50270, AT1G50350, VIIIA, AT1G50620, AT1G50659, AT1G50660, AT1G50750, AT1G50930, GA2OX7, AT1G51230, AT1G51540, AT1G51550, IOS1, AT1G51805, AT1G51850, AT1G51860, AT1G07773, AT1G52200, AT1G52245, PDIL1-5, PERK15, AT1G52320,
AT1G52325, AT1G07803, AT1G52350, AT1G52360, AT1G52420, AT1G52540, AT1G52565, AT1G52618, AT1G52620, AT1G52780, AT1G52820, AT1G52825, CDT1, NAM, PAP5, AT1G53025, AT1G53070, AT1G53190, TCP3, DJ1B, AT1G53282, AT1G53290, TTL1, AT1G53340, AT1G53460,
MSL4, AT1G53600, AT1G07917, AT1G53610, CID8, SRF6, AT1G53780, PAE1, AT1G53980, GLIP3, ICDH, XRN4, ATG18H, AT1G55000, AT1G55152, AT1G55160, AT1G55210, AT1G55240, AT1G55260, TAF7, SCL33, AT1G55430, AT1G55590, MIR158b, PSAG,
AT1G55673, AT1G55675, AT1G55680, CAX5, SIP1, AT1G55750, AT1G55755, CSLE1, HAC4, AT1G56020, AT1G56040, AT1G56045, AT1G56140, AT1G56230, SAR1B, SVB, AT1G56720, AT1G57600, AT1G08193, AT1G58037, TCP8, MSL3, EMB1674, AT1G58225, AT1G08213,
AT1G08217, AT1G58280, ZF14, AT1G58400, AT1G58420, XF1, RXW8, AT1G58602, AT1G59660, AT1G59710, AT1G59740, AT1G59880, AT1G59960, AT1G59970, AT1G08283, AT1G60000, AT1G60095, TPS10, AT1G60200, ULP1D, AT1G60525, AT1G60545, ECHID, ABC4, TBL2,
SNRK2.10, AT1G61100, BRD4, AT1G61270, U12, AT1G61280, AT1G61360, AT1G08387, AT1G61420, AT1G61460, AT1G61470, AT1G61770, GPT2, BGLU46, AT1G61900, AT1G61970, AT1G62030, MIR171c, AT1G62050, AT1G62190, PTR6, AT1G08497, AT1G62330, LRX2, AT1G62510,
KAS III, AT1G08563, AT1G08567, ASP4, AT1G62820, AT1G62880, ACS10, NRS/ER, AT1G63130, CLE14, HMA5, GPX8, AT1G63610, SPPL2, YDA, AT1G08643, AT1G63855, AT1G63860, MDAR6, AT1G63950, RLM1, AT1G64300, AT1G64330, GH9C2, AT1G64405,
AT1G64530, GTG1, AT1G65000, AT1G65180, AT1G65425, AT1G65483, AT1G65486, AT1G65510, AT1G65900, cICDH, GAD2, MIR5014a, TPX1, AT1G65985, GSR2, AT1G08823, AT1G08827, RGL1, CAM4, AT1G66450, AT1G66460, SAG24, AT1G66760, AT1G66830, AT1G66890,
AT1G66900, AT1G67000, AT1G67105, AT1G08907, MIR414, AT1G67300, AT1G67325, AT1G67330, AT1G67530, AT1G67570, AT1G67580, AT1G67590, AT1G67650, AT1G67660, CLE8, AT1G67780, SUFE2, AT1G67850, AT1G67880, AT1G67910, POD1, TSM1, PIS1, FKF1, AT1G08967,
AT1G68160, MYB62, AT1G08983, AT1G68350, AT1G68400, TKPR2, CRF10, AT1G68585, AT1G68710, TADA, RTFL15, WIT2, ACR4, AT1G69060, AT1G69080, AT1G69085, AT1G09047, CRC, CM3, AT1G69460, AT1G69470, AT1G69480, NAP, AT1G69520, AT1G69550,
AT1G09073, AT1G69710, AT1G69840, AT1G70000, LGT8, MMP, AT1G70185, AT1G70190, AT1G70220, AT1G70250, SRO3, PERK13, AT1G70550, AT1G70581, AT1G70600, ABCB26, HWI1, GH9B1, AT1G70790, AT1G70880, HB18, MYBL2, AT1G71110, AT1G71350, AT1G71520,
AT1G71850, PTP1, AT1G71866, dNK, TFIIIA, AT1G72110, AT1G72120, AT1G72160, AT1G72170, AT1G72240, PSY1R, PUM23, ALAAT2, AT1G09307, JAZ6, AT1G72530, AT1G09327, AT1G72600, ELF4-L2, AT1G72700, AT1G72720, AT1G72780, AT1G72800, AT1G72890, AT1G73170,
AT1G73200, scpl3, AT1G73390, AT1G73460, AT1G09387, NUDT21, AT1G73550, AT1G73600, LCR65, AT1G73860, AT1G73980, SPPA, SS3, MYB122, AT1G74120, AT1G74130, TRM4, HSP101, AT1G74320, AT1G74360, AT1G74370, XXT5, MYB95, AT1G09467, AT1G74453,
AT1G74456, AT1G74680, IQD31, TRZ1, EDS16, QKY, PTAC2, AT1G74860, AT1G74990, ARC3, LPAT4, AT1G75150, AT1G75160, AT1G75190, DHAR2, AT1G75280, AT1G75295, AUL1, AT1G75360, bZIP44, BLH3, AT1G75530, AT1G09573, GH9B7, AT1G75770,
TUB1, sks18, AT1G75800, AT1G09583, ARAC5, AT1G75900, AT1G75945, SKP1, CPK29, ECH2, AT1G76220, AT1G76240, AT1G76280, AT1G09623, AT1G76460, AT1G76465, AT1G76600, AT1G76630, CML38, AT1G76670, AT1G09637, AT1G76700, AT1G09653, COG0212, AT1G76740,
PRAF1, AT1G09697, AT1G76980, SKP2B, AT1G77010, AT1G77145, APPR6, AT1G77370, CYCA1;2, AT1G09733, NAC032, AT1G77460, AT1G77480, TAPX, PDIL1-2, AT1G77580, LACS9, AT1G77670, NIA1, AT1G77765, KOM, MUB5, AT1G78010, AT1G09777, AT1G78170,
AT1G78210, TSD2, AT1G78265, UGT85A4, AT1G78280, AT1G09803, GRF2, AT1G09807, AT1G78310, AT1G78460, SPS1, TPS1, LZF1, LSH7, AT1G78830, AT1G78895, VHA-A, AT1G79060, AT1G79090, AT1G79100, AT1G79160, AT1G79240, MC6, AT1G79420, ALDH5F1,
ALIS5, GAPCP-1, AT1G79540, SYP52, NHX6, AT1G79630, AT1G09897, RAD23B, AT1G79660, AT1G09913, AT1G79720, AT1G79980, AT1G79985, TMM, CBSX4, PP2-B11, DGR1, AT1G80245, AT1G80250, AT1G80280, AT1G80290, ERH3, AT1G80360, EMB2753, AT1G80470,
AT1G80510, AT1G80530, AT1G80550, AT1G80630, AT1G80640, AT1G80780, FDM5, WRKY40, AT1G80930, AT1G80940, AT2G01275, MEE65, AT2G01310, At17.1, AT2G01410, PIN4, AT2G01422, HB17, AT2G03995, PAHX, MLP329, AT2G04005, AT2G04015, AT2G01600, AT2G01630,
AT2G01640, PAP7, SGR5, AT2G02060, AT2G02160, PSKR1, PP2-B10, AT2G02370, AT2G02570, CYP71B9, AT2G02610, AT2G04255, PLPB, AT2G02720, AT2G02780, AT2G04335, AT2G04355, ARPN, AT2G02870, GSTF3, AT2G04435, U2.10b/12, AT2G04465, PKS1, AT2G02970,
OTP85, AT2G03020, MED8, SPP, FT1, AT2G03230, WRKY3, AT2G03350, AT2G03370, AT2G03380, MIR398a, PAP9, AT2G03470, GEK1, AT2G04080, AIR3, AT2G04230, AT2G04235, AT2G04378, AT2G04390, AT2G04570, AT2G04805, AT2G04680, AT2G05220, AT2G05310,
GRP3S, PGR5, AT2G05812, RIPK, AT2G06025, OPR3, PSBX, VPS2.1, PLA2-ALPHA, AT2G07000, AT2G05075, AT2G05085, CRCK3, AT2G12400, AT2G14045, MCM9, AT2G14520, APK, AT2G14878, AT2G06365, FUT4, AT2G15580, AT2G06595, KCS9, AT2G06605,
AT2G06615, AT2G16340, AT2G16365, BLH7, AT2G16405, AT2G16860, UBC23, AT2G16980, NAC036, AT2G17060, LYM2, AT2G17160, Kin3, AT2G17240, AT2G17300, AKR2B, RHA3A, MLO8, IRE1A, AT2G17580, AT2G17590, AT2G17710, AT2G17760, AT2G17787, AT2G17880,
AT2G18010, EMB2296, MSRA5, AT2G07045, bZIP2, MPK7, PPa2, AT2G18240, GUT15, AT2G18540, AT2G18600, AT2G18670, AT2G18680, AT2G18685, AT2G18690, AT2G18770, AT2G18876, AT2G18940, HPT1, AT2G18980, TXND9, AT2G19000, AT2G19060, AT2G19180, AT2G07165,
FRK1, RECA2, AT2G19572, AT2G07245, NDL3, AT2G19700, AT2G19710, HXK2, AT2G19880, AT2G20142, PIL5, AT2G07265, AT2G20280, AAS, MUR3, AT2G20410, AT2G20515, FLA6, PIA1, AT2G20635, AT2G20820, GRP2B, AT2G21120, AT2G07405, XK-1,
AT2G21550, AT2G21570, AT2G21640, GRP7, AT2G21670, AT2G21680, AT2G21820, AT2G21830, AT2G21840, AT2G21860, AT2G22200, MIPS2, AT2G22241, SR1, CYP79B3, AT2G22420, HB6, AT2G22440, NIC1, AT2G22580, AT2G07840, BRK1, AT2G22795, HAT9, AT2G22880,
AT2G22900, AT2G22905, NAGS1, SCPL12, AT2G22930, AT2G23060, PUB4, AT2G23142, GH3.3, CYP96A1, UGT84B2, AT2G23270, AT2G23300, ATRER1C1, DEAR3, ICK1, AT2G23520, AT2G07940, RTNLB13, AT2G24040, HHP3, AT2G07975, AT2G07985, LRL1, AT2G08005,
AT2G08010, AT2G24330, AT2G24440, AT2G24625, SDG21, GPX1, AT2G25150, AT2G25210, AT2G25260, AT2G25270, AT2G25450, AT2G25520, AT2G25590, AT2G25605, AT2G25730, AT2G25737, ESE2, AT2G25905, ELF3, AT2G25964, ftsh4, HSFA2, ARSK1, FAP2, PEX10,
AT2G26355, AT2G26370, UGT76D1, HO2, WEB1, SEH, AT2G26810, PP2-A3, GRV2, BASS2, ABCG32, CIPK3, CYP705A8, CYP705A9, AGO4, AT2G27060, PAP12, AT2G27310, AT2G27360, AT2G08195, AT2G27389, AT2G27390, FD3, AT2G27520, PD1,
AT2G27830, HDT4, AXS1, CKS1, AT2G28130, FRU, LOG1, AT2G28400, LBD11, RAD51B, AT2G28690, AT2G28710, AT2G28720, UXS6, AT2G28770, AT2G28870, PK1B, AT2G28960, AT2G28970, PUM3, TRI, HAI3, TOPP1, MTPB1, GSTU6,
GSTU3, AT2G29485, AT2G29500, AT2G29510, AT2G29670, AT2G29679, CDC6, AT2G29710, CTF2B, UGT71D1, NDA2, AT2G30000, MAPKKK14, UGT87A2, EMB3147, BLOS1, AT2G30362, SIP4, DRIP2, WRKY21, AT2G30740, SWAP70, SKdZeta, AT2G30985, TCP10,
AT2G31110, MYB14, ADS2, AT2G31370, AT2G08435, GUN1, AT2G31540, AT2G08440, GPX2, AT2G31600, AT2G31610, AT2G31945, CNX2, LCR75, CYS2, AT2G31981, AT2G31990, AT2G32140, AT2G32150, AT2G32295, GLR5, AXL, AT2G32450, AT2G08525, ARASP,
AT2G32520, AT2G08570, PDLP3, AT2G33350, AT2G33400, AT2G08590, BBX12, AT2G33630, AT2G33640, AT2G34060, TBL37, AT2G34080, AT2G34330, AT2G34325, AT2G34350, AT2G34480, CYP710A1, AT2G34580, AT2G34585, AT2G34620, GPS1, PID, ABCC2, AT2G08675, AT2G34730,
AT2G34750, FAH1, MEE25, EDA3, AT2G08710, AT2G35170, PLL1, AT2G08725, AT2G35382, AT2G35384, AT2G35387, bZIP16, AT2G35540, AT2G35580, AT2G35585, AT2G35637, PGSIP7, OWL1, AT2G35730, AT2G35733, AT2G35736, AT2G35738, scpl26, AT2G35790, SAMTL,
AT2G35840, AT2G35900, AT2G35965, YLS9, LOG2, TIM44-2, AT2G36090, AT2G36130, AT2G36200, ZPR4, AT2G08790, AT2G36430, AT2G36470, AT2G36500, AT2G36510, AT2G36520, LOS2, AT2G36540, AT2G36570, AT2G36580, AT2G36630, AT2G36670, AT2G36690, AT2G36810, AT2G36815,
MEMB11, AT2G36950, NAP12, AT2G37150, AT2G37160, PIP2B, ABCI16, RS2Z33, AT2G37362, AT2G37400, ZAT11, AGD7, AT2G37555, SLT1, AS1, EXP3, AT2G37650, AT2G37810, AT2G37820, AT2G37840, AtIPCS2, AT2G08900, AT2G08905, AT2G08910, AT2G08915,
SOUL-1, FAC1, TBL34, AT2G38370, AT2G38410, AT2G38420, AT2G38630, ANNAT3, EMB2765, AT2G38780, AT2G38800, AT2G08995, AT2G39110, AT2G09005, ATATH8, AT2G39210, AT2G09020, SNZ, AT2G39280, PGP1, JAL22, ABCG1, MAKR4, AT2G39375, EXO70H2,
AT2G39390, AT2G39400, MTP11, RPL23AA, AT2G39490, AT2G39500, UMAMIT14, AT2G39530, AT2G39540, AT2G39580, RHC2A, AT2G39725, RCA, HESO1, AT2G39750, BPM3, MIR8121, CYT1, AT2G39860, MIR393a, PROT1, PXN, AT2G39975, AT2G40070, AT2G09110,
ELF4, ATH9, TBL28, GEA6, LAC5, AT2G40420, AT2G40480, KT2, AT2G40600, AT2G40650, AT2G40660, AT2G40715, AT2G40720, UMAMIT11, AT2G41050, AT2G41060, AT2G41082, AT2G41090, AT2G41160, AT2G41178, SIB2, ORS1, AT2G41231, BOP2, AT2G09260,
AT2G09265, AT2G41400, AT2G41410, ERD15, AT2G41480, GPT, AT2G41670, HSFB3, ABCA1, AT2G41705, AT2G41820, AT2G41830, AT2G42150, FBH4, AT2G42320, AT2G42350, AT2G42490, GRF9, AT2G42750, PP5.2, AT2G42865, MPK20, AT2G42900, AT2G42910, AT2G42970,
AT2G42975, NAC042, SPPL3, AT-P4H-1, AT2G43120, AT2G43160, MSS3, GLX2-1, AT2G43440, AT2G43460, AT2G09480, AT2G43490, TI1, AT2G43540, AT2G43690, AT2G43700, AT2G43780, MPK6, AT2G43795, LSM6B, AT2G43880, AT2G44010, AT2G44020, AT2G44030, AT2G09510,
AT2G44090, GDI1, MLO15, AT2G44290, AT2G44360, AT2G44410, AT2G44420, AT2G44510, AT2G44578, CKB4, ARAC9, TPK2, AT2G44820, AT2G44860, AT2G44870, AT2G45020, SAUR36, AT2G45290, AT2G45460, AT2G45600, AT2G09655, AT2G45700, AT2G45710, AT2G45780, PMM,
AT2G45850, UBC6, AT2G46040, AT2G46050, AT2G46060, AT2G46250, AT2G46380, PI4K GAMMA 4, AIB, AT2G09725, AT2G09730, ARF11, AT2G46535, GulLO5, GulLO2, NST1, AT2G09775, AT2G09780, ABCB4, AT2G47210, DUF6, AT2G47480, AT2G47485, RFI2, ALG3,
TSPO, AT2G47790, AT2G47820, TLP3, CRR6, AT2G48020, AT2G48030, MUB1, KIN10, PTB1, AT3G01202, HB20, HIR2, AT3G01310, AT3G00995, PPT2, AT3G01560, AT3G01580, AT3G01590, GLCAK, AT3G01660, AT3G01720, AT3G01730, AT3G01750, AT3G01760,
AT3G01810, AT3G01850, AT3G01860, AT3G01065, AT3G01930, AT3G01960, AT3G01961, WRKY45, AT3G01980, ACR6, AT3G02010, AK3, AT3G02030, SRG3, RPK2, AT3G01095, TMAC2, AT3G02160, RGP1, AT3G02315, AT3G02320, COL2, AT3G02390, AT3G02400, AT3G02450,
AT3G02460, RTFL19, GRF7, AT3G02750, AT3G02810, AT3G02820, AT3G01165, AT3G02840, RPA32B, AT3G02930, AT3G03100, XPO1B, AT3G03272, AT3G03280, AT3G03370, DEG7, AT3G03550, CS26, BGLU25, AT3G03770, AT3G03790, SYP131, APRL5, AT3G01365, APK3,
AT3G04000, AT3G04040, NAC047, APY1, GAPC1, AT3G04140, SEC, AT3G04560, AHL19, NEK2, AT3G04860, WNK1, AT3G04930, AT3G01545, AT3G05000, Cand2, AT3G05152, AT3G05165, AT3G05230, AT3G05525, AT3G01655, TOPP9, RPL18, RLP32, AT3G05675,
AT3G05700, SYP43, LON3, LON4, AIF1, AT3G01765, AT3G01775, AT3G05835, ATSK12, MUG7, AT3G05860, AT3G01795, AT3G05920, GLP8, AT3G05932, AT3G05935, AT3G05990, TSC10A, AT3G06125, AT3G06130, AT3G06210, MEE32, AGP27, TLP9, AT3G06390,
CHR11, AT3G06480, AT3G01865, BRCC36B, AT3G06840, AT3G06880, AT3G06895, U4.2, SGT, AT3G07025, GSL10, AT3G07170, AT3G07190, AT3G07195, AT3G07215, FHA2, CSLC6, AT3G07340, AT3G07400, AT3G07440, AT3G07570, AT3G07600, IBM1, AT3G07660, AT3G07670,
AT3G07730, AT3G07760, AT3G07810, AT3G02055, SCN1, AT3G07950, AT3G08030, AT3G08490, AT3G08530, KOB1, iPGAM2, AT3G08600, AT3G08630, S6K2, AT3G08780, AT3G08790, AT3G08840, PYD4, AT3G08870, AT3G08880, HCC1, AT3G09000, AT3G09010, AT3G09060, OPS,
AT3G02155, MIR2111a, TAC1, AT3G02165, ORP3B, AT3G09320, AT3G09410, AT3G09430, AT3G09510, AT3G09580, AT3G09585, AT3G09590, AT3G09760, AT3G09830, RABC2b, MDHAR, AT3G09960, AT3G10035, TAF12, AT3G10090, AT3G10320, SEC8, FLD, NAC052, AT3G10530,
MTM1, VPS60.1, AT3G10760, AT3G10770, AT3G10780, AT3G10815, AT3G10820, AT3G10930, AT3G10980, AT3G11100, AT3G11165, FAD7, AT3G11210, AT3G11280, AT3G11285, PIRL9, UGT76B1, AT3G11420, AT3G11530, AT3G11580, AT3G02475, AT3G11591, NHL1, DGD1, AT3G11690,
ATFP8, AT3G11740, SYP121, AT3G11825, AT3G11850, HST, AT3G11950, AT3G11960, TET6, AT3G12100, ACT11, FAD2, SCPL15, TGA6, DRT100, AT3G12620, SAP5, AT3G02565, AT3G02575, AT3G12650, FLA14, emb2742, AT3G12950, AT3G12955, HAC5,
AT3G13061, AT3G13062, ATSPO11-1, GIP1, AT3G13223, AT3G13224, AT3G13240, VCS, AT3G13310, PA200, AT3G13430, AT3G02695, AT3G13432, ECT2, Cpn60beta2, AT3G13480, AGP12, FUS9, ABCE1, AT3G13650, AT3G13670, AT3G13672, LDL2, TMN7, AT3G13780,
AT3G02775, AT3G02785, AT3G13800, U6-26, AT3G13857, APG12B, AT3G02805, AT3G02815, EXO70D3, AT3G14100, AT3G14172, AT3G14185, AT3G14190, AT3G14200, AT3G14240, AT3G14330, AT3G14340, SRF7, AT3G14380, AT3G14395, AT3G14410, GOX2, CID9, AT3G14560, ROS4,
DJ1A, AT3G15055, RABA1g, AT3G15070, AT3G15080, HCF243, AT3G15120, AT3G15300, AT3G15351, AT3G15356, MT3, AT3G15520, AT3G15534, APG8H, AT3G15585, AT3G15630, AT3G15635, AT3G15690, PLDALPHA1, AT3G15810, AT3G15890, AT3G03195, AT3G15940, AT3G03225, AT3G16350,
AT3G03295, AT3G16370, MLP-300B, JAL33, JAL34, IQD26, AT3G16530, HEB2, AT3G16740, PLDP1, AT3G16800, AT3G16840, GATA17, AT3G17020, HCF107, AT3G17090, UPL6, mtLPD2, AT3G17400, AT3G17410, GPK1, NPSN13, CIPK1, ENA, CNBT1
